# myocyte of anterior internodal tract, heart

Organism: Homo sapiens
Source: Human Reference Atlas ASCT+B tables
Organ: heart

Gene markers (3):
NPPA, MYL7, MYL4

Located in: anterior internodal tract of the right atrium
